Organism: Mus musculus
Source: miEAA, GO Annotations indirect mature

microRNAs (1):
mmu-miR-511-3p

microRNA set: polkadots (GO:0002096)
